Organism: Mus musculus
Source: RegNetwork

Targets (906):
Olfm3, Akirin2, Rsbn1, Ubr3, Faxc, Ncoa6, Magi1, Hic1, Ets1, Rab33a, Pnisr, Rictor, Prkacb, Wdr48, Tspan6, Tet2, Slc23a2, Nfyb, Jph3, Ppp2r5e, Ubl3, Celf2, Sh3gl3, Snrk, Tceal1,
Dppa5a, Usf3, Magel2, Ets2, Mllt6, Nectin1, Pld2, Spata9, Kctd4, Orc4, Rragb, Kmt2e, Tut4, Sema3c, Etl4, Med13l, Cntn1, Vezf1, Sp8, Gpr88, Tafa5, App, Tmem39a, Epb41, Tbr1,
Gas1, Tob1, Sephs1, Rcan2, Sp4, Kif5c, Emp2, C77370, Hnrnph2, Nol4, Ca10, Gls, Rab11fip2, Tbc1d15, Phactr4, Cnnm4, Slc25a53, Rabgap1, Ccnl2, Med13, Grpel2, Cnot2, Snx14, Cftr, Kmt2a,
Rab2a, Gnai1, Supt5, Mycbp, Prkce, Dlx2, Ddx6, Lin28a, Sox5, Npy, Yy1, Wnk1, Ttyh1, Chd2, Zfp644, Ahdc1, Itch, Cltc, Tbc1d4, Rock2, Antxr1, Lrrc4, Rsf1, Spock3, Srf,
Elovl7, Nf1, Zbtb22, Lcorl, Akap12, Ing3, Rhot1, Kdm6a, R3hdm2, Kansl1, Slc7a3, Frs2, Ttc39b, Gorasp2, Ppm1b, Sp1, Rnf13, Rbm5, Rlf, Nsd1, Nfkbia, Ncam1, Tes, Thop1, Ptpre,
Xpo7, Epha4, Skil, Eif4g2, BC018507, Pds5b, Arid4a, Smo, Map2, Lamp2, Mindy2, Retreg3, Larp1, Zkscan1, Ubap2l, Tmem260, Dkk3, Nfia, Mmp2, Krt71, Larp1b, Pef1, Orai1, Pnrc1, Zfp292,
Atrx, Kif22, Hivep2, Actr3, Elavl4, Srsf1, Rras2, Efnb1, Epha7, Filip1l, Zic3, Cnot6, Scai, Wac, Gucy2f, Srrm1, Satb1, Scn7a, Chtop, Syt11, Itga6, Pcdh8, Stau1, Rbmx, Selenok,
Tanc2, Zmynd11, Tmem158, Serpine1, Hook3, Tsc22d2, Nme4, Cdk1, Gas2, Zfp518b, Eml5, Atl2, Nrp2, Syngr3, Ankrd12, Hdac9, Ppp4r3b, Itga3, Rfx3, Plch1, Tns3, Agap1, Col12a1, Fam107b, Crk,
Id4, Col13a1, Rif1, Ythdf3, Esrrg, Plrg1, Zdhhc9, Nr5a2, Gan, Lzts2, Phaf1, Rnf220, Mindy3, Thrb, Crispld1, Dock1, Mstn, Mbnl2, Dyrk3, Crebrf, Pik3r4, Gtf2a1, Epb41l1, Tmem33, Kbtbd2,
Prmt6, Sorbs1, Sbf2, Esrp1, Virma, Ythdf1, Dcun1d3, Tfap2b, Tgfb3, Cyria, Nlk, Xrcc4, Hmbox1, Syvn1, Zc3h15, Trim32, Stox2, Gpc6, Hip1, Rnps1, Larp4b, Myo9a, Ebf3, Btf3l4, Zfp740,
Mtdh, Gabpb1, Gch1, Sox9, Npy1r, Eea1, Adgrl1, Prrc2a, Mphosph9, Yes1, Rab8b, Foxo1, Spry1, Chd9, Usp12, Map4, Abca1, Usp34, Ctu2, Nup160, Rap1b, Nup153, Etf1, Purg, Ppp4r2,
Fstl1, Carmil3, Col11a1, AI597479, Msx2, Zfp384, Slc25a16, Tial1, Lmo3, Tsc22d1, Ccna2, Arhgap20, Tmtc2, Setmar, Apba1, Sec23a, Krt33b, Dll1, Slc7a2, Dmtf1, Zbtb18, Fmnl2, Pafah1b1, Col1a2, Eif4a1,
Otud4, Ptp4a1, Man1a2, Mtf1, Mmp16, BC052040, Nktr, Lin7a, Prep, Ablim3, St18, Zfp280d, Smc3, Gfra1, St8sia3, Arid4b, Cbfb, Plscr3, Gabra5, Scx, Zfp532, Ube2f, Med14, Stx16, Dcaf6,
Arhgef3, Chl1, Lrp6, Nrxn1, Zfp652, ORF61, Cldn12, Dcaf1, Rassf8, Cab39, Sos2, Hipk1, Ino80d, Zmym6, Zfp800, Nbea, Ocln, Tlcd4, Orc1, Rnpc3, Ap2a1, Fryl, Rab27b, Xpo1, Cnot7,
Pum2, Hat1, Rbbp7, Nr2f2, Ywhah, Cep70, Epc1, Cxcl13, Slc38a1, Glcci1, Lhx5, Sema6d, Fbxo38, Pou3f3, Prkaa2, Arhgap12, Smarcb1, Zbtb49, Id1, Gria1, Asxl2, Med12, Prpf3, Adrb2, Eif4a2,
Wee1, Septin11, Atrn, Sh2d1a, Fosl2, Flrt3, Cadm1, Cnksr2, Arih1, Sbno1, Fgfr2, Camta1, Grhl3, Sgtb, Elovl2, Dock11, Pspc1, Nsd3, Atp2a2, Vbp1, Slc6a8, Nasp, 1110004F10Rik, Dcun1d4, Pan3,
Gem, Rbm8a, Erbin, Mmab, Pdzrn3, Rhoa, Cdh20, Hivep1, Dennd2b, Srsf10, Spaca1, Foxp1, Cebpa, Dcbld2, Ppp1r2, Hmgxb4, Ube4a, Acsl3, Cecr2, Snta1, Ankra2, Lrrc3b, Rhoq, Xpr1, Rfx1,
Dmrtc1c1, Foxj3, Zfp521, Mbnl1, Slc18a2, Mier1, Tra2a, Nkx2-9, Papolg, Zfp697, Mark1, Lsm14a, Ctr9, Dagla, Phactr1, Vps39, Gpr158, Erf, Eya1, Kat6b, Ttbk2, Spen, Dhx35, Ier5, Bdnf,
Rev3l, Ubn1, En1, Rbfox2, Hes1, Adamtsl1, Slc30a4, Klf6, Gtf2i, Nptn, Adgrl2, Foxp2, Radx, Pde10a, Bcl11b, Cd19, Prkcb, Snca, Meox2, Erc2, Kin, Psg27, Rnf111, Hbp1, Dip2c,
Klhl2, Hmgn2, Papola, Arpp21, Lurap1l, Saraf, Ubr1, Uqcrfs1, Plin2, Akap9, Heph, Kpna3, Cry1, Myh10, F3, Taok1, Plcl2, Qtman, Gphn, Dach1, Rpgrip1l, Edem3, Fat3, Prpf38b, Eif3a,
Nol9, Mex3a, Cilk1, Acvr1, Rbm24, Slc38a2, Scamp1, Rbpj, Cbx5, Ctbp2, Cpeb2, Phip, Psg21, Carmil1, Frmd4a, Adgrg2, Bhlhe22, Cdx4, Zbtb39, Lgr4, Mitf, Pdgfc, Hmgb1, Zfp518a, Plag1,
Zc3h11a, Kpna6, Cnksr3, Mat2b, Vps37d, Spon2, Gad1, Azi2, Atp6v1h, Fnip1, Gja1, Slc25a20, Dyrk1a, Tpm1, Jak2, Hs6st2, Nlgn1, 2510009E07Rik, Kdsr, Khdrbs1, Mycn, Rpia, Mindy1, Rnf144a, Ppp1r10,
Pou4f2, Fbxo45, Ube2t, Msrb3, Osgin2, Notch3, Creb1, Tns2, Tspan2, Cul1, Snapc3, Hnrnpr, Olfml2b, Cdc14b, Rbbp6, Zfpm2, Tubgcp5, Nin, Lrrc1, Vapa, Rab6b, Pten, Zfp770, Ubqln1, Ccar2,
Rapgefl1, Zic1, Nipa1, Fam117a, Hnrnpd, Mgarp, Dcaf10, Fzd3, Dek, Slc39a10, Ndel1, Socs5, Ssh3, Bmpr1b, Grhl1, Ctnnb1, Clip3, Mdfic, Fzd4, Otud7b, Tcerg1l, Phf2, Rimklb, Rc3h1, Kmt2c,
Jag1, Fam76b, Armcx1, Cops8, Slc1a2, Tnrc6a, Gfpt1, Cacna1c, Fnbp4, Mycbp2, Cggbp1, Pnn, Oxr1, Arhgap35, Gdap2, Cep152, Hnrnpa1, Rybp, Tmc1, Birc6, Kctd3, Ski, Slc4a4, Ccny, Mapre2,
Lcor, Trim63, Ube2d3, Aff4, Dmxl2, Cstf3, Tusc3, Akap7, Slc6a17, Mecom, Pbx1, Prr12, Auts2, Egr2, Kctd12, Bmal1, Vsnl1, Sp2, Fbxl14, Rbsn, Hmgcr, Hacd2, Dlgap1, Ncoa2, Pum1,
Ubr5, R3hdm1, Casd1, Eif1, Tom1, D3Ertd751e, Elavl1, Kat6a, Fndc3a, Srsf11, Arpp19, Psg17, Sec14l1, Ubxn7, Tcf3, BC024479, Cgrrf1, Ppp2r5c, Calm2, Psip1, Ddhd1, Dcc, Efr3a, Ndn, Cdc42,
Sfrp2, Plekha6, Hoxc8, Nufip2, Erlec1, Nr0b1, Utrn, Ccl7, Hnrnpm, Rprd1b, Azin1, Leprotl1, 1700102P08Rik, Nr3c1, Trpc7, Gid4, Tmem168, Kif11, Slc25a13, Hoxa4, Zmym4, Id2, Nampt, Nfat5, Pcdh19,
Wnt5a, Pias1, Snai1, Fubp3, Cic, Ptms, Ccdc117, Jag2, Abca2, Bod1l, Zfand3, Gatad2a, Son, Pmp22, Tectb, Pdap1, Nap1l5, Ttll13, Rnf24, Tbl1xr1, Maf1, Cep43, Septin9, Clspn, B3gnt2,
Nfil3, Tafa1, Dnajc27, Cdc26, Elavl2, 5430421N21Rik, Golga2, Alg5, Cxxc4, Bmpr1a, Insig1, Ank3, Tmod2, Lats1, Hectd2, Aamp, Stk16, Mga, Ctdspl2, Spag6, Fbxo34, Cxcr4, Zbtb14, Meis2, Tln2,
Zfhx4, Zfp148, Csnk2a1, Frmd4b, Ube3a, Bcl2l11, Slc34a2, Trpm7, Magee1, Ppp2cb, Clock, Snrpa1, Slmap, Clcf1, Ptpra, Fgf7, Marcks, Cntrob, Gypa, St8sia2, Itm2c, Sigmar1, Bltp1, Patl1, Syf2,
Thbs1, Add3, Iqsec2, Lmo4, Snw1, Pxn, Apc, Arx, Gtf2e1, Ap2b1, Dock4, Smoc1, Crym, Slfn4, B3gnt5, Ptpn12, Gfpt2, Smad4, Cnbp, Syncrip, Foxf2, Gsk3b, Rab39b, Myo5b, Cpeb3,
Baz1b, Adprh, Tbc1d31, Tle1, Sipa1l2, Slc8a1, Efcab14, Znrf3, Zfhx3, Crebzf, Npr3, Jade2, Dclk3, Ankrd50, Anks1b, Chic2, Rnf149, Ube2e2, Dlc1, H2az2, Casp8ap2, Zfp219, Eps8, Mrps33, Mplkip,
Btaf1, Usp1, Fcho2, Bhlhe40, Smarcad1, Rnf2, Ablim2, Stag1, Bcl6, Crmp1, Zfp592, Rpl35a, Rsrp1, Dhx40, Kif1b, Thap12, Siah1a, Unc119b, Wdr26, Fate1, Tceal9, Mex3c, Ripply2, Zfp704, Fa2h,
Thap1, Lemd3, Kctd15, Hoxd13, Emc2, Wdr37, Actg1, Klhdc2, Chmp5, Rap2c, Atp8a1, Uxt, Zfp619, Slc71a2, Mageh1, Asxl1, Cemip2, Slc24a3, Cd2ap, Gulp1, Dll4, Rtn1, Cwc22, Nudt4, Nolc1,
Map2k3, Kif20b, Paxbp1, BC032203, Nbr1, Brd7, Plekhg5, Ublcp1, Usp15, Csf3, Grm8, Neurog2, Klf4, Tshz3, Hmgb2, Fgf13, Ano1, Bcl11a, Acvr2a, Efnb2, Bsdc1, Kras, 4833439L19Rik, Prdm12, Rnf38,
Phyhipl, Caml, Sall3, Prickle2, Arf6, Ppp1r14c

Regulator: mmu-miR-381-3p
